Phenotype: Abnormality of mucopolysaccharide metabolism
Species: Homo sapiens
Database: Human Phenotype Ontology gene annotations
Description: An abnormality of the metabolism of mucopolysaccharide.
Identifier: HP:0011020
Parent terms: is a Abnormality of glycosaminoglycan metabolism
Child terms with annotated genes: Cellular metachromasia (2)

Genes with this phenotype in their diseases (2):
- MCOLN1 (mucolipin TRP cation channel 1): Mucolipidosis type IV (ORPHA:578, very frequent); mucolipidosis type IV (OMIM:252650)
- PIK3C2A (phosphatidylinositol-4-phosphate 3-kinase catalytic subunit type 2 alpha): Oculoskeletodental syndrome (ORPHA:557003, frequent)

Further genes annotated to more specific terms (2):
- GNS (glucosamine (N-acetyl)-6-sulfatase)
- HGSNAT (heparan-alpha-glucosaminide N-acetyltransferase)
